GO term: chromatin loop anchoring activity
Species: Rattus norvegicus
Database: Gene Ontology annotations
Description: Bridging together two DNA loop anchors together, maintaining a chromatin loop.
Identifier: GO:0140587
Synonyms: chromosomal loop binding; DNA loop binding
Parent terms: is a chromatin DNA binding; is a DNA-DNA tethering activity
Child terms with annotated genes: promoter-enhancer loop anchoring activity (6)
Aspect: molecular function
Evidence codes: ISO sequence orthology

Genes annotated directly (1):
- Ctcf (CCCTC-binding factor): enables, ISO

Shown not to apply (1):
- Zfp143 (zinc finger protein 143): enables, ISO

Further genes annotated to more specific terms (6):
Ahdc1, Msl2, Pcbp2, Ruvbl2, Zic1, Zic2
